Degradation of the extracellular matrix
Rattus norvegicus, Reactome, Enrichment Map gene sets

Identifier: 10185303
Note: members projected from human orthologs

Genes (95):
- LOC102554637 (anionic trypsin-2-like)
- Capn8 (calpain 8)
- Col26a1 (collagen type XXVI alpha 1 chain)
- Adam15 (ADAM metallopeptidase domain 15)
- Col15a1 (collagen type XV alpha 1 chain)
- Capn12 (calpain 12)
- Ctrb1 (chymotrypsinogen B1)
- Capn3 (calpain 3)
- Cdh1 (cadherin 1)
- Ctsk (cathepsin K)
- Mmp7 (matrix metallopeptidase 7)
- Klk1b3 (kallikrein 1-related peptidase B3)
- Capn13 (calpain 13)
- Klk6 (kallikrein related-peptidase 6)
- Mmp16 (matrix metallopeptidase 16)
- Capn1 (calpain 1)
- Furin (furin (paired basic amino acid cleaving enzyme))
- Capn9 (calpain 9)
- Adamts4 (ADAM metallopeptidase with thrombospondin type 1 motif, 4)
- Capns1 (calpain, small subunit 1)
- Spp1 (secreted phosphoprotein 1)
- Adam8 (ADAM metallopeptidase domain 8)
- Capn2 (calpain 2)
- Klkb1 (kallikrein B1)
- Col19a1 (collagen type XIX alpha 1 chain)
- Mmp12 (matrix metallopeptidase 12)
- ENSRNOG00000069479
- Phykpl (5-phosphohydroxy-L-lysine phospho-lyase)
- Scube3 (signal peptide, CUB domain and EGF like domain containing 3)
- Elane (elastase, neutrophil expressed)
- Cd44 (CD44 molecule)
- Timp1 (TIMP metallopeptidase inhibitor 1)
- Timp2 (TIMP metallopeptidase inhibitor 2)
- Klk12 (kallikrein related-peptidase 12)
- Klk5l1 (kallikrein related-peptidase 5 like 1)
- Adam10 (ADAM metallopeptidase domain 10)
- Capn11 (calpain 11)
- Mmp10 (matrix metallopeptidase 10)
- Klk1c2 (kallikrein 1-related peptidase C2)
- Dcn (decorin)
- Plg (plasminogen)
- Mmp1 (matrix metallopeptidase 1)
- Try5 (trypsin 5)
- Bsg (basigin)
- Htra1 (HtrA serine peptidase 1)
- Capn10 (calpain 10)
- Mmp24 (matrix metallopeptidase 24)
- Ctsl (cathepsin L)
- Mmp9 (matrix metallopeptidase 9)
- Klk1c6 (kallikrein 1-related peptidase C6)
- Mmp19 (matrix metallopeptidase 19)
- Cast (calpastatin)
- Mmp2 (matrix metallopeptidase 2)
- Col25a1 (collagen type XXV alpha 1 chain)
- Mmp20 (matrix metallopeptidase 20)
- ENSRNOG00000066972
- Klk9 (kallikrein related-peptidase 9)
- Ctsd (cathepsin D)
- Tmprss6 (transmembrane serine protease 6)
- Col13a1 (collagen type XIII alpha 1 chain)
- Mmp25 (matrix metallopeptidase 25)
- Ctss (cathepsin S)
- Mmp14 (matrix metallopeptidase 14)
- A2m (alpha-2-macroglobulin)
- Klk10 (kallikrein related-peptidase 10)
- Ctsb (cathepsin B)
- Scube1 (signal peptide, CUB domain and EGF like domain containing 1)
- Prss1 (serine protease 1)
- Acan (aggrecan)
- Klk1c4 (kallikrein 1-related peptidase C4)
- Klk7 (kallikrein-related peptidase 7)
- Try10 (trypsin 10)
- Capn15 (calpain 15)
- Mmp15 (matrix metallopeptidase 15)
- Mmp8 (matrix metallopeptidase 8)
- Capn7 (calpain 7)
- Prss3 (serine protease 3)
- Ctsg (cathepsin G)
- Prss2l1 (protease, serine, 2 like 1)
- Bcan (brevican)
- Cts7l2 (cathepsin 7 like 2)
- Mmp3 (matrix metallopeptidase 3)
- Tpsb2 (tryptase beta 2)
- Mmp13 (matrix metallopeptidase 13)
- Spock3 (SPARC/osteonectin, cwcv and kazal like domains proteoglycan 3)
- Capn6 (calpain 6)
- Prss2 (protease, serine, 2)
- ENSRNOG00000071144
- Optc (opticin)
- Mmp11 (matrix metallopeptidase 11)
- Capn5 (calpain 5)
- Col18a1 (collagen type XVIII alpha 1 chain)
- Cma1 (chymase 1)
- Mmp17 (matrix metallopeptidase 17)
- Adamts5 (ADAM metallopeptidase with thrombospondin type 1 motif, 5)
